Organism: Mus musculus
Source: SMPDB, Enrichment Map gene sets
Note: members projected from human orthologs

Genes (8):
- Gnaq (guanine nucleotide binding protein, alpha q polypeptide)
- Gnb1 (guanine nucleotide binding protein (G protein), beta 1)
- Gng2 (guanine nucleotide binding protein (G protein), gamma 2)
- Hrh1 (histamine receptor H1)
- Itpr1 (inositol 1,4,5-trisphosphate receptor 1)
- Nfkb1 (nuclear factor of kappa light polypeptide gene enhancer in B cells 1, p105)
- Plcb1 (phospholipase C, beta 1)
- Prkcb (protein kinase C, beta)

Pathway: Histapyrrodine H1-Antihistamine Action
Identifier: SMP0058732
